Organism: Escherichia coli K-12
Source: Gene Ontology annotations
Aspect: molecular function
Evidence codes: IBA biological aspect of ancestor; IDA direct assay; IMP mutant phenotype

Genes annotated directly (2):
- mcrC (Type IV methyl-directed restriction enzyme EcoKMcrBC subunit): enables, IDA PMID:11955073; IMP PMID:11955073; IMP PMID:2664457; IBA
- mrr (Type IV methyl-directed restriction enzyme EcoKMrr): enables, IDA PMID:1650347

GO term: type IV site-specific deoxyribonuclease activity
Catalysis of the endonucleolytic cleavage of DNA in a site specific manner. Cleavage is dependent on the presence of a specific recognition site in the DNA which must be modified (e.g. methylated, hydroxymethylated, glucosyl-hydroxymethylated).
Identifier: GO:0032067
Synonyms: type IV restriction enzyme activity
Parent terms: is a restriction endodeoxyribonuclease activity
